Organism: Homo sapiens
Source: ChEA3 tissue library, skin
Content: genes co-expressed with the factor in samples of this tissue

Co-expressed genes (300):
GEMIN2, ZNF626, CCDC150, ANKRD45, ZNF681, LIPT1, ICA1L, AC024937.4, ZNF726, ZNF253, PCYT1B, ZNF850, IRAK1BP1, GNG4, PPIG, DNAL1, TRDMT1, ZNF663P, AK9, ENY2, FUT9, EFHC2, DRAXIN, FBXO36, ZBTB44,
SLC16A12, SANBR, SLC30A9, C1orf141, IPCEF1, RPGRIP1L, SPATA6, BMP3, ZC3H12B, PDCD6IPP1, LCA5L, VWC2, CCDC81, LIN7C, TTLL9, ZNF90, ATCAY, KIF3A, FLVCR1, USP51, COL28A1, MYNN, CALN1, ZNF619, RP4-609E1.2,
RNF2, PPP1R42, ZNF714, ZNF738, FABP5P11, ZNF345, AC073109.2, WNK3, PTBP2, TMEM213, ZFP14, LRRC9, GTPBP10, ZNF724, AADAC, E2F5, ZNF564, C2orf81, AK7, CHST9, MTF2, PIWIL2, CEP126, FRRS1L, PCDH11X,
RD3, RP11-445P17.6, ACTR3C, CCDC175, GCFC2, ACOXL, MTRNR2L3, PPP5D1P, CFAP70, RP11-292B8.2, UNC5C, CCDC40, CEACAMP6, VN1R51P, RP11-747H7.1, RAB33B, ZNF107, NANOG, HMGN3, TSNAX, LRRIQ1, SHANK2, ZNF644, GMEB1, SCGB2A1,
SENP7, MTATP6P11, AGR3, ZNF606, AGBL3, GPR63, RP11-306K13.1, DLEU7, ZKSCAN3, SRFBP1, TMEM67, ZNF154, CACNA1B, AKAP5, GLB1L3, ACADL, ZNF525, TTC16, MTCO3P28, RP11-308D16.1, YIPF6, HNRNPH1, CCL15, SAR1B, RPS3AP29,
TMEM170A, MTND4LP24, ISCA1, NR5A2, MOB4, EFCAB6, DNAI7, ENPP3, ARID4B, MRPL42, NUDT17, AC004076.7, CDH7, FAM227A, RP11-203L2.3, AC007679.4, CIBAR1P2, LILRA6, THAP5, SMARCA5, FAM181A, ZNF599, SFR1P1, RP11-111M22.2, C1orf56,
RP11-467J12.4, ALG13, RP5-1000K24.2, SCN3B, KCTD9P4, RIMKLA, ZFP3, NACA3P, KIF27, PTCHD1, FAM184A, ZNF813, DRC9, INSL5, RP11-80H18.3, NSUN7, SQSTM1P1, CFAP95, MAST1, SCAI, RP11-483M24.2, TRIM73, CTC-325H20.7, RP11-747H12.7, TCERG1,
CYP3A7-CYP3A51P, CA1, CCP110, HOATZ, EPPIN, TEX26, FZD3, MBTD1, STX19, YBX1P7, PKIB, ZNF382, DCDC1, JAKMIP2, KLF2P4, DTWD2, WDR17, RBM26, STRBP, RP4-635E18.9, KIF6, C11orf97, CEP44, SNX29P2, BTF3L4,
MATR3, MTCO1P7, DUSP10, DNALI1, KMT5B, DZANK1, MYLIP, ZNF660, GPBP1, TTC29, OR13E1P, CARF, FAM221A, HEY2, APOBEC4, LAIR1, RP5-926E3.1, ZNF677, EFCAB10, BBIP1, RSBN1L, RSPRY1, SMARCAD1, BKGD, ZNF121,
RP11-715J22.1, PRELID1P4, ZNF876P, TPP2, EXD1, CTC-303L1.1, TM2D2, CRISP2, STYX, PCBD2, LUZP2, SLC4A1APP2, SLFN13, ARFGEF1, KLHL26, EIF4E, SEH1L, PEX1, CNOT7, MTAPP1, COMMD2, RP11-728K20.1, ZNF100, CFAP90, IFT38,
RP11-756P10.7, TRIM36, RALGPS1, PPM1B, ZNF649, NMUR1, SFTPA2, RP11-747H12.4, CRH, RAD17P1, RP4-665N4.4, NACA4P, MYT1L, HMGN2P46, CTDSPL2, CATSPERD, TAS2R4, CLNK, RAB3IP, NLRP12, MTND4P16, VENTX, CTB-16J4.1, DRC3, GIMAP2,
IQUB, KCNJ16, CTRC, TEKT1, TMEM220, OR51E2, FAM216B, RORB, REST, SRP9, ERBB4, CDC20B, AC008280.3, TMEM145, TFDP2, RSPH10B, DYNLRB2, ZNF844, PTGR2, TTLL6, PTGES3L, WTAP, TIA1, BCL2L15, AC110926.4

Transcription factor: ZNF260 (zinc finger protein 260)
